# ZNF662 (zinc finger protein 662)

Organism: Homo sapiens
Source: ChEA3 tissue library, muscle
Content: genes co-expressed with the factor in samples of this tissue

Co-expressed genes (300):
ZNF7, ABCC9, GOLGA8N, RNF125, NFX1, RP11-568K15.1, ZNF280D, HERC2P9, RPS6KL1, CARD8, SECISBP2, GADL1, NRDE2, RPS6KA5, ZNF445, PARP6, MAPKAPK5, TMEM182, ELMOD3, SHE, ASPA, CASP10, ARID1B, CATSPER2, CFLAR,
ELMO1, LGI1, SZT2, KLF8, EPC1, SRGAP3, CMSS1, IGSF6, ZNF568, MPV17L, DIPK2B, TTC7B, NFIA, CSPG4P12, GABPB2, GOLGA8R, MDM4, ZNF506, TUT4, NAIP, FGD2, SV2B, GPLD1, BCLAF3, ABRAXAS1,
STARD8, LAIR1, CIITA, RBM28, RGR, SHPRH, TAF8, ZNF383, KCNB1, RP11-386I23.1, TMEM236, RP11-124L9.2, USHBP1, CTD-2554C21.2, PXMP4, AC024560.3, CARINH, FUT1, ZFYVE26, ZNF793, ZNF385C, AL354822.1, ADAMTSL3, STARD9, ZNF789,
ZNF891, UBN2, HCAR1, HYKK, SCAI, COL28A1, SLC25A45, ADCY2, SLC35E3, RP11-9J18.1, LRIG2, CROCCP3, DMAC2L, BCAS3, MTO1, PON3, SCAPER, HLF, FAM47E, ERVW-1, TRIM66, POLR2J3, ACSF3, ZFP14, DGKG,
ZBTB25, CLK4, LRCH3, POU5F2, ZNF619, SETBP1, TFAP4, RPAP2, ACSL6, ATP9B, KANSL1L, C15orf40, NOPCHAP1, IKZF3, AKR1B15, LRRC7, ZNF556, ZNF233, PLEKHM1P1, ZNF26, HLA-DQA1, GOLGA2P5, ARL17B, ECHDC2, RP11-231P20.2,
SSTR2, MLANA, N4BP2L2, TCF23, CYB5R5, ZNF527, ZNF562, CLMN, HAVCR2, CHST12, RASGRP3, KCNA2, ZNF774, MRTFB, ATXN3, AGO3, SLC25A16, TPCN2, NCOA1, ZNF493, ZNF385D, P2RX5-TAX1BP3, ZNF471, ZNF19, CD84,
TRIM52, IL15, PPARGC1B, TIGD1, PIAS2, ICA1L, HINFP, DLEU1, MS4A6A, CYP3A5, FRK, SLC37A2, ADAM32, MBD5, SLC14A2, BICRAL, ZNF546, APOL4, ZNF250, SMYD4, NR5A2, PLEKHD1, CARF, ZNF37A, RIC3,
TCEANC2, FAM241A, TSEN2, EEF2K, RP11-307A17.2, HYPK, INO80C, TUBGCP4, CCDC125, ZNF814, TPRXL, ZC3H12D, FMO5, TIPE1, SMARCA2, ZNF431, CD163, MYO5C, ZNF835, TMC2, FAM221A, REL, TPH2, SCART1, GOLGA8J,
CLK3, C12orf76, CATSPERG, CICP27, FGF13, SLFN12L, GRM6, ANKLE1, RP11-455G16.1, SOX6, FAM228B, SLCO2B1, PPP1R9A, SPDYE16, METTL21A, UBAP1L, INO80D, KIR3DX1, GK5, SYNE2, CCDC144BP, FBXO15, BMS1P1, MCF2L2, ZNF273,
ZSCAN30, EFCAB3, PEX26, FRA10AC1, KLHL6, RP11-536C10.3, TMEM131L, ZNF519, ZNF37BP, ZNF347, CD180, MED9, BX004987.1, LAT2, FGGY, C4BPB, SNX29P2, HMCN2, VPS13B, DPH6, CAPS, PECAM1, ZNF264, SPIB, DRC8,
PDE6A, TMEM192, ARHGEF7, RSKR, ST8SIA1, KPNA5, FSIP2, C2CD3, WBP2NL, TRAPPC12, PROM2, FBXO48, GTF2IRD2B, GLB1L3, SPARCL1, NEDD4, SMAD2, CHP2, STAG3L2, RP11-646I6.3, AC000367.1, GPR155, RP11-286N22.8, TTC34, CAPS2,
SORBS1, KIF6, INPP5B, CCDC180, BAZ2B, AC008072.1, SPN, ANK2, RP11-15J10.8, DHODH, RP1-76C18.1, ZNF429, SOX13, KIAA1328, PSMG4, CYB5R4, ZNF70, LARP4B, CECR2, INTU, RDH16, TCAF2, ARHGAP10, ZNF780B, LRRTM4
